Narrow Jaw
Homo sapiens, Harmonizome dataset DisGeNET Gene-Phenotype Associations

Link: https://www.disgenet.org/browser/0/1/0/C4021066
Set type: phenotype
Association: gene-phenotype associations curated from genetic association studies
Measurement: genetic association by data aggregation from genome-wide association and other genetic association studies

Genes (11):
- AGRN (agrin)
- CCNK (cyclin K)
- CHAT (choline O-acetyltransferase)
- COL13A1 (collagen type XIII alpha 1 chain)
- MYO9A (myosin IXA)
- SLC18A3 (solute carrier family 18 member A3)
- SLC25A1 (solute carrier family 25 member 1)
- SLC5A7 (solute carrier family 5 member 7)
- SNAP25 (synaptosome associated protein 25)
- SYT2 (synaptotagmin 2)
- VAMP1 (vesicle associated membrane protein 1)
